# neural tube development

Organism: Bos taurus
Source: Gene Ontology annotations
Aspect: biological process
Evidence codes: IBA biological aspect of ancestor; IEA electronic annotation; ISS sequence or structural similarity

The process whose specific outcome is the progression of the neural tube over time, from its formation to the mature structure. The mature structure of the neural tube exists when the tube has been segmented into the forebrain, midbrain, hindbrain and spinal cord regions. In addition neural crest has budded away from the epithelium.

Genes annotated directly (2):
- GRHL2 (grainyhead like transcription factor 2): involved in, IBA
- TRIM71 (tripartite motif containing 71): involved in, ISS

Genes annotated directly: involved in, IEA (9):
PKD1, ALDH1A2, SEMA3C, MARCKS, TGFB1, PLXNA2, DACT1, DVL1, KAT5

Further genes annotated to more specific terms (19):
- PHACTR4 (phosphatase and actin regulator 4)
- SSBP3 (single stranded DNA binding protein 3)
- CELSR1 (cadherin EGF LAG seven-pass G-type receptor 1)
- MTHFD1L (methylenetetrahydrofolate dehydrogenase (NADP+ dependent) 1 like)
- DEAF1 (DEAF1 transcription factor)
- PLXNB2 (plexin B2)
- SCRIB (scribble planar cell polarity protein)
- PTCH1 (patched 1)
- LMO4 (LIM domain only 4)
- TRAF6 (TNF receptor associated factor 6)
- BMP7 (bone morphogenetic protein 7)
- COBL (cordon-bleu WH2 repeat protein)
- SLC39A12 (solute carrier family 39 member 12)
- LRP2 (LDL receptor related protein 2)
- FOXB1 (forkhead box B1)
- DSP (desmoplakin)
- TMEM107 (transmembrane protein 107)
- PRICKLE1 (prickle planar cell polarity protein 1)
- FUZ (fuzzy planar cell polarity protein)

Identifier: GO:0021915
Parent terms: is a tube development; is a epithelium development; part of nervous system development; part of chordate embryonic development
Child terms with annotated genes: neural tube formation (15); neural tube patterning (4); floor plate development (2)
